Organism: Homo sapiens
Source: Harmonizome dataset TargetScan Predicted Nonconserved microRNA Targets
Set type: microRNA
Association: target gene-microRNA associations predicted using nonconserved miRNA seed sequences
Measurement: association by computational motif search

Genes (10):
B4GALT4, RBP7, ARHGAP39, TOX2, MAP4K4, NHLH2, AIPL1, ZNF317, PHOX2B, PRLR

Gene set: hsa-miR-1181
microRNA 1181. microRNAs (miRNAs) are short (20-24 nt) non-coding RNAs that are involved in post-transcriptional regulation of gene expression in multicellular organisms by affecting both the stability and translation of mRNAs. miRNAs are transcribed by RNA polymerase II as part of capped and polyadenylated primary transcripts (pri-miRNAs) that can be either protein-coding or non-coding. The primary transcript is cleaved by the Drosha ribonuclease III enzyme to produce an approximately 70-nt stem-loop precursor miRNA (pre-miRNA), which is further cleaved by the cytoplasmic Dicer ribonuclease to generate the mature miRNA and antisense miRNA star (miRNA*) products. The mature miRNA is incorporated into a RNA-induced silencing complex (RISC), which recognizes target mRNAs through imperfect base pairing with the miRNA and most commonly results in translational inhibition or destabilization of the target mRNA. The RefSeq represents the predicted microRNA stem-loop. [provided by RefSeq, Sep 2009] (NCBI Entrez Gene Database, 100302213)
Link: http://www.targetscan.org/cgi-bin/targetscan/vert_70/targetscan.cgi?mirg=hsa-miR-1181
